Disease: adrenal cortical adenoma
Species: Xenopus tropicalis
Database: Alliance of Genome Resources disease annotations
Description: An adrenal adenoma that is a benign tumor of the adrenal cortex.
Identifier: DOID:0050891
Synonyms: adrenal cortical adenomas; adrenocortical adenoma; adrenocortical adenomas; Conn's disease; Conn Adenoma; Conn adenomas
Parent terms: is a adrenal adenoma; is a Adrenal Cortex Neoplasms
Evidence codes: IEA electronic annotation

Associated genes (2):
- cyp11b1 (cytochrome P450 family 11 subfamily B member 1): marker via orthology, IEA based on CYP11B1 (Hsa), CYP11B2 (Hsa)
- prkaca (protein kinase, cAMP-dependent, alpha catalytic subunit): implicated via orthology, IEA based on PRKACA (Hsa)
